Disease: chromosome 10q23 deletion syndrome
Species: Drosophila melanogaster
Database: Alliance of Genome Resources disease annotations
Description: A chromosomal deletion syndrome that is characterized by dysmorphic facies, developmental delay and multiple congenital abnormalities and huvenile polyposis, has material basis in recurrent deletions of chromosome 10q22.3-q23.2.
Identifier: DOID:0060389
Parent terms: is a chromosomal deletion syndrome; is a Adenomatous Polyps
Evidence codes: IEA electronic annotation

Associated genes (1):
- tkv (thickveins): implicated via orthology, IEA based on Bmpr1a (Mmu)
